chr9 51103034 51103645
Mus musculus, miEAA, miRBase Cluster precursor

microRNAs (2):
mmu-mir-34b mmu-mir-34c
